RAD17
Homo sapiens, Harmonizome dataset Pathway Commons Protein-Protein Interactions

RAD17 homolog (S. pombe). The protein encoded by this gene is highly similar to the gene product of Schizosaccharomyces pombe rad17, a cell cycle checkpoint gene required for cell cycle arrest and DNA damage repair in response to DNA damage. This protein shares strong similarity with DNA replication factor C (RFC), and can form a complex with RFCs. This protein binds to chromatin prior to DNA damage and is phosphorylated by the checkpoint kinase ATR following damage. This protein recruits the RAD1-RAD9-HUS1 checkpoint protein complex onto chromatin after DNA damage, which may be required for its phosphorylation. The phosphorylation of this protein is required for the DNA-damage-induced cell cycle G2 arrest, and is thought to be a critical early event during checkpoint signaling in DNA-damaged cells. Multiple alternatively spliced transcript variants of this gene, which encode four distinct protein isoforms, have been reported. Two pseudogenes, located on chromosomes 7 and 13, have been identified. [provided by RefSeq, Jul 2013] (NCBI Entrez Gene Database, 5884)

Link: http://www.ncbi.nlm.nih.gov/gene/5884
Set type: interacting protein
Association: protein-protein associations from low-throughput or high-throughput protein-protein interaction data
Measurement: association by data aggregation

Genes (191):
MYO1C, ILF2, PDLIM5, STAT3, CLSPN, CALM1, CENPF, SOCS1, YWHAQ, LRRC59, FANCF, BPTF, RAD1, KNL1, RNF2, POLE2, ZNF770, PPP1R3A, NPM1, CBX6, FN3K, H4C6, HUS1, NBN, FZR1,
SH3GL3, ITPR3, MEP1B, DNMT1, ACADM, H1-10, LMNB1, FANCC, ATM, UBASH3A, RFC4, NCOR2, MAP3K5, PABPC1, CEP135, YWHAE, POLE4, ALYREF, KRT18, FANCB, CBX7, UBE4A, H1-2, NEURL4, PLCG1,
ECI2, RAD9A, FECH, PLEC, PDX1, POLE3, ATP6AP2, FANCL, CEP350, PIK3R2, MYO1A, GNL3, ILF3, INSL6, PSMD6, EPHA1, TPR, FANCI, RAD9B, ZMYM4, FOXO3, ARHGAP9, MCM2, FANCE, H2AX,
PTPRK, SUN2, JAK3, HES1, YWHAZ, FAAP100, MCM7, SNU13, MOV10, MAP2K7, PPP2R5E, ITK, KHDRBS1, PCGF2, IRF7, MYLK, N4BP3, MAP3K1, KIF20B, ZNF33B, ATAD3B, CHAF1A, NUMA1, ERCC6L2, BRWD1,
MAP7D1, SYTL4, NOA1, NUP153, USP20, APBA2, UBE2T, TOPAZ1, SSB, CDH1, IRS4, KRT74, POLE, VAPB, ELP4, CSNK2A1, DGKZ, EPHB3, FANCG, PSMD11, PLK1, PRMT6, PCGF6, ALK, PSMD7,
H2BC3, LAS1L, MAPK8IP3, SFN, CSNK2B, DACT1, PRKDC, BMI1, GPT2, MTIF2, EIF3C, RGPD6, IGF2BP1, UBE2O, PCNA, NUCLEOLIN, PLEKHA7, EIF3E, UBC, H3-4, IGF2BP2, JAK2, FANCA, IGF2BP3, PHC2,
PSMD12, YWHAG, FANCD2, ULK2, SMC6, SCML2, POLDIP3, SPECC1, RTL9, LTV1, YWHAB, H2AC4, RFC2, EIF4B, ZNF33A, H1-4, RFC3, HNF4A, YWHAH, AHDC1, HERC2, PLCB2, VAPA, RFC1, UCHL3,
SRBD1, ESF1, GAK, CDK13, RFC5, ATR, KRI1, MARK1, DCAF12L2, SOCS5, RING1, MDM2, RAB35, YBX1, MAP2K4, DCAF7
